NR4A1
Homo sapiens, Harmonizome dataset JASPAR Predicted Human Transcription Factor Targets 2025

nuclear receptor subfamily 4, group A, member 1. This gene encodes a member of the steroid-thyroid hormone-retinoid receptor superfamily. Expression is induced by phytohemagglutinin in human lymphocytes and by serum stimulation of arrested fibroblasts. The encoded protein acts as a nuclear transcription factor. Translocation of the protein from the nucleus to mitochondria induces apoptosis. Multiple transcript variants encoding different isoforms have been found for this gene. [provided by RefSeq, Jan 2011] (NCBI Entrez Gene Database, 3164)

Link: https://ncbi.nlm.nih.gov/gene/3164
Set type: transcription factor
Association: target gene-transcription factor associations predicted using known transcription factor binding site motifs
Measurement: association by computational motif search

Genes (2500):
H4C15, H3C7, SLC39A13-AS1, PRR20E, POTEB3, H2AC11, FMO4, CCDC172, H3C13, ASDURF, STARD5, CT45A10, OR2G6, CT45A8, KIF20A, OR4P4, ZNF679, TRIM49D2, SLAMF7, AKR1C1, SLC38A1, PINX1, BAAT, TTR, STEAP3,
LINC02762, IL9R, H2BC4, GRIA4, NEB, CDC73, CCDC70, FAM240B, DMAP1, CFH, TLR1, TLR6, ZNF547, CLEC1B, TAFA4, BCL11B, LRTM3, SHOX, DNTT, BPY2C, RGS18, ATP5PB, GNRHR, PCDHGA5, GUCA1ANB-GUCA1A,
OR8U3, SEC24C, ZACN, PTCD1, ARMCX5-GPRASP2, SPINK1, OR2C3, TSKU, BRD8, VN1R2, SLPI, ZNF607, CD1E, OPRM1, MFSD11, TSHB, OGFR, ATF3, ABCC10, UQCC1, OR52K2, OR10G6, MARCHF7, COQ8A, OR13A1,
IRAK1BP1, MYL1, TMEM205, RAB3D, KTN1, BTN3A3, STRADB, IDS, ACKR4, REXO2, EHF, KLF7, SULT1C4, GDPD4, MED13, CEACAM21, ATXN1L, HIVEP2, MORC1, ANKS4B, EFCAB13, NEBL, TNIP3, RSL24D1, OR5P3,
KDM3A, NELL2, LRP12, ERICH2, PCDHA11, POTEC, CRLF2, PPARG, ABI2, ATP6V1B1, HNRNPCL4, TUBAL3, CFHR5, LAYN, TMEM123, CNOT10, PARM1, TARP, LGALS14, NUDT19, NDUFAB1, OR10K2, OR4F29, OR4F21, OR4F16,
KRTAP20-3, GDNF, GPR55, BBX, IPO11, TRAPPC8, ATP5MF, ATP5MF-PTCD1, ZNF85, SLC9A4, CMKLR1, TACR1, SPCS3, PARVB, PRL, ZNF701, OR4F17, CAPN11, MINDY1, PRUNE1, ARRDC3, UBAP2L, EIF5AL1, SMAD1, SENP8,
OR52D1, GALNT3, OR1N2, TXK, KIF20B, RDH16, MED12L, NREP, AGR3, OR6M1, SLC22A5, AKR1E2, LILRB1, PEX3, CDH19, GALNTL6, METAP2, SIN3B, SNAPC1, TYW5, CT45A7, KYNU, OCSTAMP, TRIM6-TRIM34, IL7R,
PLEKHO1, CR2, CYYR1, GKN1, PCDHGB1, OR6K2, LACRT, ZBBX, PIAS1, ANKUB1, SPICP3, CDC14C, PDK4, CD226, CDK14, PCDHB7, ECM2, ARHGEF7, FBXO38, PPY, FAM229B, PPIAL4E, OR2J1, SLC40A1, CSRP2,
TEX261, HSD3B2, OR4E1, GPR34, OR8H2, DAW1, OR2J2, UGT3A1, NPEPPS, UGT2B15, SCN1A, MYOT, NCAPG, GNPDA1, POLR1B, MPZL3, LRRC28, TTC23, TGFBR1, TGM5, DGKB, TAAR8, GPATCH11, SHOC2, OLR1,
MKRN2OS, OR10G8, POU1F1, REG3G, TMEM71, TMT1A, PAIP2B, OR52B2, UBP1, ESD, OR4A47, LCE2B, GLMN, WFDC13, FRMD7, IFNG, TMED7-TICAM2, KRT28, SPATA9, GML, MS4A2, OR4K5, TMED5, RPL21, CCND2,
BUB1B-PAK6, TAF5, SLCO1B1, CILK1, PMF1-BGLAP, EPYC, PRDM9, TAC1, COL19A1, ZNF155, LMNTD1, MOBP, OR10W1, BNIP3L, CLCF1, LRRC2, IL33R, IL18R1, TRIM68, MAGEB10, GADL1, GYPE, OR2L3, ATP1B3, OPN1MW3,
MGST2, ZNF574, NT5DC1, SFTPA2, CTTNBP2, ANTXR1, PTHLH, SELENOP, PJA1, SRP68, RASSF8, AWAT1, PACRG, VNN1, PATE3, HS6ST2, IFNA2, OR4S2, IFNA5, CD36, PTPRZ1, SIRT7, SLC51B, COX18, NAPG,
DQX1, TMPRSS2, TEPSIN, NDUFAF8, NT5C1A, NDUFA9, AKAP3, PALLD, PSD4, DAZ2, DAZ4, PCDHGA12, ZNF396, SPCS1, GJB4, UGT2A3, MYOF, OR51V1, PFKFB1, LIPH, DPYD, GULP1, MS4A13, KIF2B, TSPO2,
HAVCR2, ITK, CBLL2, PMPCB, CXXC1, APLP1, RGS22, OR2T2, GKN2, MRPS34, SMR3B, MXD1, MTCH2, CDCA7, RBM7, BET1, HSD3B1, SHC3, WBP1L, SLC2A11, CEACAM6, ADAT2, CPA2, EFCAB5, JADE2,
ENDOU, LY6G6F, HIGD1C, LDLRAD4, CAMK4, OR4K3, OR4C45, IL22, CA3, MYSM1, VTA1, ZBTB32, LIPF, RAP2C, TMEM202, RBM42, SLC37A1, LIN9, NIPAL1, RBM23, SMIM33, CYTH4, DGKH, DEFA1B, DEFA3,
DEFA1, TMPRSS5, PCGF5, GLTPD2, OR8B4, KRTAP19-7, PROX2, PMEL, OR11L1, OR2S2, DRC11, STEAP2, TEX47, LDHB, SSR4, LCE2C, BMP10, DAD1, CD46, BGN, MYH2, UGT3A2, GABRA6, ANKRD12, CCNB1,
MC2R, HABP2, SYN3, PRKG1, TUBA4A, PHACTR1, MAGEB1, PINK1, ARHGAP29, SETMAR, TRIM42, MROH9, HINT1, OTULIN-DT, DOK1, ELMO2, SRP19, LRRC4C, YIPF5, INSL4, LGALS3, RGL4, RXFP2, BAG3, PSMD12,
MOGAT2, METAP1, RSPH4A, AP5S1, ST6GALNAC5, TBC1D31, CDK8, SLC24A5, HAO1, POU5F1B, HOXC6, PRAMEF4, MAGEB18, OR5M11, ACOD1, KIAA1586, IQCB1, NOL6, GRID2, ATP1A3, MIA3, CCL15, TNFRSF11B, BPNT1, CCR3,
RANBP17, ATP6V1C1, TGM4, SGPP2, KRTAP13-2, LCT, LRIT3, GUCY1A1, OR52A5, C1QTNF9, TMEM126A, MRPS33, MALL, ZNF133, IFT122, H2BC11, CCL11, FOXP3, TRIM26, AOX1, RORA, ASB17, JADE1, UQCRB, H2BW1,
KRTAP4-9, LOC100996750, OR2AP1, LELP1, ATP5PO, ANP32B, PSMA3, SGK3, IKZF3, ETFA, SLC24A4, PPIP5K2, CSTL1, EPX, STK4, STAMBPL1, APOB, STRIT1, IL17F, HEATR5B, PRAMEF14, OR10A7, RPL17-C18orf32, BRMS1L, MRPS16,
PCDHA10, OR9G4, PTPRB, ZNF664, LGALS16, PRR23D2, AHCYL1, CD300LG, SERF1A, SERF1B, RNF144B, ACCS, MRAS, CYP4Z1, LAMB4, MAIP1, ITGB5, LDLR, PLA2G2F, OR8K5, OR2T5, BLID, IAPP, NUGGC, KLRF1,
FRG2C, PHF24, SMAP1, F9, OR6S1, OCRL, GNB3, TET2, INTS2, ERVFRD-1, DLC1, SPTA1, FYCO1, CMC4, CABLES1, ITGA6, OR14J1, CCNB3, GPRC6A, CENPW, PYDC2, TAX1BP1, SYNPO2, SPATA6L, DCAF16,
SAXO6, POT1, PLPPR2, IGFL1, PCDHB2, ITLN1, ZNF852, GPHN, TNFSF13B, NPIPB7, SUCNR1, GPR19, DNAH6, SIDT2, BZW1, BCO2, FAM156A, MS4A14, SPINK13, VWA2, ANXA2, CASQ2, CR1L, GIMAP4, CRISP3,
ZNF181, PLEKHB2, CAPN3, CYP3A43, KCNH5, HID1, SWI5, SLC5A4, ATP6V0B, TAS2R13, RAB43, AREG, FOXM1, TULP3, KAT7, LMAN1, CTNNA3, TMEM94, LRRC10, DEFB104A, CAPZA2, PCNX1, SPNS1, UNC13C, USP40,
NXF3, PLPP6, FMC1-LUC7L2, APOBEC2, SNRPA1, DEFB112, TAAR5, RUNDC3B, PLSCR5, SPOCK2, OR1S2, RNF128, TCEAL6, TBC1D19, MRPL30, YPEL5, EOLA1, TECTB, EYA1, GZMK, KRTAP20-4, PKN2, DEFB134, ZSCAN5C, TNFSF18,
CST4, OR11H7, OR2T12, MYH8, XAGE1A, MAP1LC3C, CUEDC2, TASOR2, KANK1, SPINT4, CLDN12, POLRMT, CCM2L, ZNF501, MREG, MAP4K2, MYZAP, POTEI, EEF1AKMT3, MEIOC, OR51I1, HINT3, PM20D1, ZC3H12D, CCDC148,
CD79A, GUCY2C, PSORS1C2, NLRP6, SLC22A6, TMEM139, SYS1, PCDHA1, ROMO1, TCIM, ACADM, TECRL, FOXQ1, CENPQ, MMUT, DLGAP5, ZNF473, FAM234B, EPHX4, CYP8B1, TMEM247, CATSPERB, MINAR1, FGF13, FFAR2,
ZNF883, SLC18A1, SEMA6D, DUXA, CKMT1A, CKMT1B, GOLGA1, MESD, NDUFA5, OR1B1, HOMER2, WNT5B, RPL34, RLBP1, OR10P1, RHAG, ZNF354C, TMOD3, KLHL20, PON3, WDR17, DEFA6, ACOX1, TEN1, SLC6A13,
NDUFS6, COL17A1, COPS3, PCDHA5, TAS2R19, CSNK2A2, FCRL6, LIPI, CLRN1, DYNLT5, ZNF474, ZNF475, AFTPH, SAFB, ALG9, MRPL37, RAB40A, PSENEN, RPS6KB1, TUBD1, SLC9C1, NDUFB6, MINK1, SMIM30, SPATA19,
APOA1, FGF10, FGD2, ZPBP2, LIF, HLA-DRB5, YY1, IL1RAP, LILRA1, LIX1, CHMP5, REM1, AARSD1, OR4C5, CCL23, CREB3L3, PANK2, SLC25A46, PIK3CA, ATP2B4, ODF1, SLC6A7, GOLGA6D, GOLGA6B, VDAC2,
ZNF445, CLEC4F, ERAP2, OBI1, CFAP299, RPL37, FLVCR1, EPAS1, ANKRD45, OSBPL10, RMND1, DCPH1, SYTL5, NLRP4, PSMD11, SPATC1, CPT1B, SMAD4, CIPC, HNRNPA1L3, CDC42EP1, TRMT9B, DIMT1, CUBN, SPHK1,
GPR149, TAFA1, NMBR, HSPA5, RGS3, GRXCR2, DNAJC8, CLRN2, PLGLB2, STMN2, PPEF2, CASP12, OR1D5, STRA8, RAI1, CENPF, HTN1, SELENOI, GFRA1, MRPL42, ROBO3, BPIFB2, SPPL2A, SCG5, CDK15,
B3GLCT, KCNMB3, JDP2, ZNF827, NTS, PAPOLA, KCNJ8, RPL28, NUTM2G, PDE4D, OLFM4, ZNF140, MRRF, RBM18, B3GNT5, PPP3R1, AGA, CMTM8, BLNK, VCPKMT, BUD13, WRAP53, DEFB105A, FOXN4, OR52N4,
EPGN, UBD, COMMD3-BMI1, ANGPTL1, TACC2, SPRR2E, EVX2, CWF19L2, OR4C6, POU6F2, RBBP8, KRT26, GRHL2, OR51Q1, KLHL4, XDH, SEC24A, HPGDS, TRIM39-RPP21, PIK3R4, PMP2, OR2AG1, AMER3, MAGOHB, CUTA,
SLC48A1, SEMG1, TXNDC8, TRIM51G, CELA2B, PDZD2, MCM10, CYP1A1, GNPAT, FSAF1, VIPR1, DECR1, LENEP, RYBP, UGT2B4, SHPRH, OR5I1, SLC16A9, SSU72L4, USP11, CHRFAM7A, ADD3, TMEM236, KIAA2012, PGAP4,
ZFP92, ZNF266, NEFM, PRR20G, KRABD2, OR56A4, CCDC68, SNRNP48, TMEM37, CD74, MMAA, TVP23A, DRC8, COQ9, CIAPIN1, PECR, PSKH2, TCEAL1, SLC2A12, KRTAP9-6, TBKBP1, TTF2, TAL1, RNF2, POLG2,
KRTAP10-11, FABP2, FBXL15, IL5, GLRB, TUBE1, CTXN2, PPP1R10, ZNF90, NUTM2F, SLC6A1, SOAT2, POLR3D, ARPC4-TTLL3, PRAMEF11, RAD51D, FNDC8, DEFB113, RIMOC1, GSTA3, OR2T1, HBS1L, SPRR5, YY2, CCNB1IP1,
GBP4, PRRG4, ZNF221, MAGEB16, ASB12, IRAG1, PROC, OR9G9, DNAJC6, ZNF19, DYDC2, TAS2R9, PTMS, SPDYE8, ATAD3A, MUC15, PLET1, KLHL10, ZNF212, LRRTM3, ZNF527, LY6G6C, ADM, LRRK2, ADGRD1,
HDGF, TTC8, KRT40, GATA6, TEX53, ZNF562, SLC13A1, STX19, ERCC6L2, TNN, KLRF2, GSTO1, GMNC, TYW2, C1RL, OR12D1, REG1B, IQCF3, PAICS, CCDC7, SLC9C2, VAMP7, UNC45B, CCDC196, TSPAN14,
AP2M1, TAS2R31, GBA3, ZNF17, FDCSP, CSN1S1, OPN1SW, SPMIP1, LIPN, OSBPL1A, KRTAP11-1, EXOSC1, ZDHHC16, TP53, SEC14L1, PWWP3A, RAG2, POLR2K, RTL5, PIGL, SLC26A4, MMP13, GIMAP1-GIMAP5, CYP2J2, NPEPL1,
MTIF3, ARL13A, PGAP6, GOLGA8R, GOLGA8O, PDE6H, NPY4R2, NAA15, ABT1, FAM110A, PGAM4, AKAP9, CXCR1, PPIAL4A, TAS2R40, CWC25, RNF182, PSMC1, ST8SIA4, F13B, PDCD6IP, SPANXN4, ZNF333, ARK2C, HIP1R,
OR10A4, CCR5, OR4D2, ACOX3, AMT, IL36RN, GABRA1, IFITM2, BASP1, AKAP17A, ZNF729, RAMACL, KRT12, FMO1, ST8SIA2, EIF3F, MICAL2, ATP6V0D2, SSR3, ATOH8, PPP1R16B, CLVS2, MIX23, AGFG1, PCDHGA11,
ZNF816-ZNF321P, ZNF816, ARMC10, CYSLTR2, IGFN1, MGA, OR1E1, FAM25G, SPAG16, RBBP9, HOXC9, PTP4A1, OR52K1, DYNAP, STAP1, FASTKD5, GJA9, DYSF, EVA1A, PPARA, GALNT5, C3AR1, CD200R1L, OR10C1, FAM111B,
PRAMEF13, PPP2R2B, FCGR3B, LOC124905743, OR8H3, C1QTNF7, MPZL2, OR52E2, DNAJB7, ZAR1, OR6C74, OR13C4, MEST, OR2B3, CCDC91, TRIM54, CLIC5, CD38, GPR151, SMARCAL1, H3-5, TAS1R1, OR7A17, MMP1, SERPINA9,
TNFRSF19, TLR7, MTRF1, TRAPPC11, RWDD4, ZNF324B, OR1Q1, ATP23, CPA4, OR9K2, IDH3B, ATP8A2, RRM1, TRAF3IP3, ZNF33A, PRKAB2, PDE8B, CAMSAP2, RAD23A, IMPG1, ASF1A, SLC27A3, UBA5, RPL39L, RAPGEF4,
ARID1B, LCE1A, MUC19, TAS2R43, TESPA1, PTPRF, RGS1, CYP4A22, TSR2, DDI2, GGCX, KIF24, BTN3A2, COPS2, KLK5, SYNE2, SNX11, CEACAM16, ABRAXAS1, ZC3HC1, NUBP2, CP, RAB6D, PARP1, PPIG,
DCTN6, ASNS, OR10AG1, KRTAP2-2, ZFHX3, MPZ, ASB18, PRKAR2B, TOPBP1, SLC68A1, FDXACB1, CDC14A, BIRC3, ADAM7, FAM24A, RPS6KC1, PLPP5, TFAP2D, BLVRA, MEFV, OR13H1, MAGED4, LRTOMT, LRRC51, IFI27L2,
LUM, TRIML1, PSMA7, P2RY6, S100PBP, ANKRD66, NXPH1, OR4L1, OR4C3, CFAP126, ATXN7L1, TMPRSS11E, THSD1, MUSK, PDHA2, TBX15, MTMR1, KIAA0408, AMTN, KPNA2, ERICH6B, ZNF331, SNRPN, KRT38, SMIM17,
KRTAP1-5, SPACA1, H2AC4, GOLGA6L2, CPEB4, OR56A5, TANK, SLC39A9, FAM184A, ZCCHC9, SERPINA2, OSTN, IFNA8, ABHD17C, ZBTB8A, IL20RB, RGS21, SPDL1, GPR141, CASP8, DSCAM, KANSL1, STPG4, CYP19A1, PRIMPOL,
IGIP, COX7A2, VPREB3, PACRGL, CCDC18, OR52P1, RASAL1, ADTRP, PCDHB13, LGALSL, TSNAX-DT, CDY1, CDY2A, PPIH, KRTAP3-2, CYP1B1, RRP15, PRR16, IRF1, TRHDE, GRPR, OVOL1, PCDHB8, OR5D14, NNT,
NAALADL2, SLN, SERPINE3, LIPJ, ATL1, DNAL1, DLAT, MDFIC2, TMEM144, MAP1B, CD163L1, OSBPL3, ADCY10, NPIPA5, LRRC66, FATE1, OCM, NDNF, MUC7, GH2, HAVCR1, ACTC1, GPNMB, OIP5, TBC1D3G,
DUT-AS1, IFI44, GTF2E1, ARG2, EYS, ALDH3B2, NOTCH2, GOLGA8K, MYH15, COX4I1, UBR4, FRMD6, CTNNBL1, ARHGEF10, LAMB3, F5, AICDA, ZNF723, MS4A7, SLC25A15, PPP1R36, RMDN1, CPNE3, ZC3H7B, RNFT1,
ACOXL, TAAR2, DCN, PIGU, TOP3A, TRPS1, RERG, PTMA, ZMYND11, SLC23A1, RNPEP, TMEM67, SLC46A3, CXCL10, TOX4, SKP1, TAS2R42, RSPH14, RAB36, DEFA4, ZNF718, DMBT1, RPS27A, LRRC18, DTX3L,
ANO3, UBAP1, TBL1Y, CHRNA4, METTL2A, METTL2B, UBE2Z, CCNB2, UGT1A10, SH3D19, GOLGA6L7, MMP27, PCDHA2, HPGD, SYT12, CPA1, RFC4, FRMD4A, TUNAR, RSPH1, RAMP1, LYRM7, GNAI3, ROBO1, RNF4,
STIMATE, STIMATE-MUSTN1, IMMP1L, OR2J3, OR4D5, PCDHB11, CD84, ELP4, ATP11C, B3GALT2, SCGB1D2, NAA50, ATP6V1A, COLQ, SLC22A9, ARL14, TNPO2, LY6E, GIN1, FKBP4, OR12D2, PCDHA7, TERB1, FOLR3, OR2T27,
USP20, ESCO2, NUF2, FCRLB, OR6P1, RD3L, DPT, CD101, DKK2, KIFAP3, MTERF1, EPC1, MRPS18B, H2AC7, HSF2, MYF6, SMIM23, OR5D18, RNASEH2B, TDRD3, HERC2, CNTF, ISG20, A4GNT, TSLIG1,
ANKFN1, FIBIN, AKAP10, PSMB2, KCNJ2, OR4M2B, OR4E2, HLA-DQB2, ABHD10, NFIA, OR5AK2, EEF1A1, TAB1, ENPP6, OTUD6A, RFC2, SLC4A4, PFDN6, CYP3A7-CYP3A51P, CARD6, PLAT, VNN2, CRYGS, EIF2AK1, DIDO1,
WNT16, OR2A12, EVI5, CLEC20A, TMEM209, ROCK2, HPS3, OR2M7, SMIM18, TPD52L1, ODAPH, PAPOLB, COL13A1, PITRM1, KRTAP20-2, AGO1, RASSF6, TAS2R50, DEPDC1B, LRRTM4, HBB, TM6SF1, CCDC66, ZFAND1, LEMD3,
MPP2, SERPINA12, ADAM29, NXPE4, RPS6KA6, COX7B2, SLC25A44, UTS2R, CHST6, GATAD1, PLPPR3, APH1A, FFAR3, NAP1L5, TRABD2A, HCAR3, TXN2, LMTK2, DNAJC12, OLAH, VIRMA, NAGPA, KDM5D, CTSV, OR5L1,
JMY, DMGDH, TMEM244, CYLC2, SLC16A4, PAMR1, FST, PKIB, SERINC1, SMCO3, GLS2, BDKRB1, CLCA2, ANGPTL7, SCN9A, PCDHA6, AGGF1, TYRP1, GPX5, OR4D1, MSANTD3, HCAR2, SLC22A1, ZC3HAV1, RHOBTB3,
DNAJB11, PFKP, CMBL, NADSYN1, DHCR7, POLR2E, PSMD7, CFAP107, ZCRB1, TAF11L13, DDI1, CDCA4, BTNL9, TACO1, GYG1, FAM209A, CYLC1, GPHRA, TLR3, KRTAP7-1, BRPF3, GPR42, CRISP2, TPD52L3, PLSCR4,
CPLX4, TAF11L7, HSPA12B, ATP10B, PROK1, COL3A1, FSTL5, PRAMEF8, TGIF2LX, H3-7, DNAH7, DHX38, OR1L8, CD200R1, PIGS, DEUP1, PRSS8, SSX2, RFX1, MTMR9, TTI1, RPRD1B, MAPT, CCND3, SYCP2,
MAT2B, ATP5F1B, AMY2A, SERPINC1, EMC10, SMIM12, RCE1, LARGE2, NATD1, C1QTNF3, CDK5RAP1, PHB2, EMG1, RASA4, RASA4B, SLC6A5, CD3E, TNR, NAPSA, GPR142, PKP4, SOS1, PEG10, LANCL1, TENM3,
DCAF8L2, CELF2, TENT5D, NOSTRIN, PFKFB2, CLDN23, TRIM64C, CTXN3, TSPY10, RPL3L, MAP3K4, TAF8, MRPL36, TMSB10, HADHB, SEH1L, TBCEL, FLAD1, LINC02854, MAG, APOC3, KIAA0232, ISL1, METTL3, TNKS2,
OR8J1, UBN2, ADGRV1, MAP9, BPY2B, BPY2, SERPINB7, TGFB2, CXCL13, SNRNP35, ALOX5AP, BBIP1, B4GALT4, SMIM26, KCNE4, NFS1, LEFTY2, NOL4, NBR1, FABP7, IFIH1, IRAG2, DCPS, SLC25A31, F2RL2,
NMT1, OR5AN1, ACTL7A, GNL2, SLC35G2, PPP1R14D, LGALS9C, SVEP1, TMEM278, FKBP11, CFAP61, PPP3CC, LRRTM1, DNAJC27, NECAB3, CD70, UGT2A2, LAIR1, HLA-DRB1, TMPRSS12, CRISP1, CALML3, CEP57, OR51F1, PPM1L,
OR8D4, BTN2A2, CCR7, YWHAB, INTS10, TBPL2, INMT, SGCE, PRXL2A, STX7, RHOBTB2, RAB26, RPE, NFKBIL1, LRRC25, SNRPA, DIRAS1, ALG5, PRICKLE1, HADHA, IFNA10, WDR26, ZBTB22, CCDC181, SLK,
VPS53, TPRG1, JPH2, COMMD3, TANC2, SH3RF2, SEMA3E, DOLPP1, PRKRIP1, GMEB1, DNAJC9, OR4C15, TMEM79, KL, MATN3, PAQR4, KIRREL1, NKX2-4, CPZ, FABP1, SLC30A4, GTF2F1, SYNPR, SMOX, COL8A1,
RLN1, RLN2, ENY2, BARD1, METTL9, USP17L4, TRPC4AP, ANAPC11, CD33, SPATA7, SLC25A35, PECAM1, POFUT3, AP1M2, CCPG1, PIERCE2, POLR3B, MARK2, SWT1, DNAH8, BPIFA2, CCDC169-SOHLH2, KLKB1, FBF1, ZRANB2,
MRPL47, NDUFB5, TMEM165, SPACA3, MTX2, SAYSD1, PPP1R21, ZNF765, LCE1B, SLF1, CD320, CCDC179, ITPR3, PRAMEF6, TAF1, MFSD8, MRGPRX4, LRRC72, COL10A1, MRFAP1L2, CHST7, SLC10A5, RAB39B, UBAP1L, CKMT2,
OR10J5, TAS2R7, TAF11L11, CCRL2, DEFB125, GARIN6, NR1H4, PBK, JAKMIP2, CLCN3, GEN1, NFKB1, IRF8, CEP192, LCA5, TSPAN11, TMEM53, GSTT2, KRT222, XK, MYD88, SARS2, KCTD17, CD207, MARS1,
CYSLTR1, STX8, CFAP52, NAGLU, MB, DEFB4B, OR2T34, PDK2, LMAN2, TBCE, SLC10A2, UGGT2, BHMT, OR2I1, DHRS11, ANKAR, MLST8, TECR, ITGAX, RGS8, OR5AP2, SMIM10L2B, UBAC1, LY6G6F-LY6G6D, SNX13,
SMLR1, MYOZ3, GFM2, NSA2, FCRL4, CUL9, DRD1, HACL2, RALGAPB, PRAMEF26, B3GNT2, NSFL1C, MINDY4, MRPL1, AGXT2, CREBZF, CIBAR1, CTDSP1, CCDC17, OAZ2, DNAH10, HTR1F, GZMB, ZFP91, RNF20,
MSH6, ADPGK, CTSK, UBLCP1, OR10G7, BDH1, CDH17, SERPINB8, ZNF280D, PPP2R3C, PCDHA8, MRPL48, SLC11A2, ZDHHC13, ABCB4, SEMG2, FAM90A17, FAM90A16, FAM90A9, FAM90A8, FAM90A18, POLGARF, PPM1N, PDSS1, SLC35A3,
HADH, CBR4, ASAH2, YAE1, DNAH11, CENPC, BPIFA3, BAG1, DPP10, PWP2, ZDHHC22, LTO1, ABCG1, ZNF233, RFC3, NUP155, MRPL13, TADA3, SLC67A1, MSR1, PLGRKT, HJV, KCNMB1, MRPL39, HCAR1,
STK24, DDIAS, FAM162A, CCDC121, DCAF6, ZNF575, MAPK6, EHD1, ZFPM2, NLRP13, CLNK, PDGFRB, PMS2, PANK4, SESN3, MINDY2, WFDC10A, LPA, VWF, OR5M8, MARCO, IFNA16, PRAMEF19, RAMP2, CWC27,
EEF1AKMT1, MLKL, CASP9, OGFOD2, PHETA1, CD274, DNAJB12, OR2T8, SSU72L5, TFR2, SLU7, GPR119, MICA, TMEM140, PIRT, GDF15, KRTAP9-7, ABHD16B, PCSK9, CCDC136, GDF3, CDK18, KBTBD8, SH2B3, PLA2G2E,
PLA2G2A, CRYBG3, DAPK2, ATP5MC3, CDH5, HAPLN2, GLRX2, TMEM207, HIPK3, ZNF92, ZNF431, SSX4B, SNURF, OR4C46, LSM6, TRIM2, HRCT1, PIGM, RBMS3, NSUN6, ARL5B, FAM43A, LYPD1, CSGALNACT1, SIRPD,
FOXC1, SPATS2, SLC9A8, TRAK2, TBC1D7, IFNA14, VCF2, TMEM156, ASCC2, CPB1, NYAP2, ZNF821, RASSF3, OR5M9, GOT2, FKBP3, SEC22A, TTL, SEPHS2, SLC38A7, DTX4, RBP7, KASH5, RNF135, MGAT4A,
PGM2L1, FTHL17, EEF1B2, GP5, KRTAP12-3, ZMAT1, ARMH4, PCMT1, VWA3A, ST8SIA5, THAP5, PNPLA8, ASS1, CCNT1, CYP11B1, BNIP5, SIM2, ZSCAN20, HIF1A, MTCL3, TNFSF15, HAL, TLX2, STK16, GLB1L,
LLPH, ESRRG, SEMA4C, STK17A, HSFY2, TINAG, ACTA2, OR12D3, EVI2B, MRPS11, MRPL46, APP, ARTN, ZNF589, SAP30BP, RECQL5, LHFPL1, KCNK16, GNAT3, NKTR, SPSB4, CEPT1, OR5B3, ZFYVE16, SSU72L6,
ERC2, PRTFDC1, NRM, ZNF615, ZNF391, POM121C, PPIAL4C, DDX20, LRRFIP2, PIN4, PVRIG, USP37, TSLP, GANC, CARMIL1, LRRN3, DAB2IP, TPCN1, DRC10, INIP, RASL10B, ZNF735, RNF43, BCL2A1, FANCC,
KLRC4-KLRK1, CBLL1, IFNA17, TM4SF19, CHRNA6, SDR39U1, CA4, TACR2, BPIFB4, UTP14C, MICAL1, SP2, CA2, PALD1, CHRNB1, ISOC1, LAMTOR4, OR51G2, TAAR9, RNF123, DPPA2, OR2L8, NIPSNAP2, IMPG2, DCAF8L1,
KRTAP2-3, KCNC3, ALG14, PTH2R, IFT54, ZNF583, REC114, QRSL1, RTN4IP1, NANOS2, SMR3A, SLC4A3, TOP2B, TOP3B, ACSL6, SMIM7, ZNF567, ASTE1, MED26, NIPSNAP3A, RPL27A, TRIM66, ZC3H18, ERGIC2, NCOA7,
ZNF878, U2AF1L4, PRSS3, APLNR, LUC7L2, IFNA7, PHOSPHO2, KLHL23, CFAP210, NEO1, ZNF276, GPA33, FAM135A, OXSM, VMA21, SIPA1L2, USP43, ALPK2, ZNF613, SOCS5, CFAP161, TCF23, FAM193B, TARS2, PFN2,
SERPIND1, SPOPL, ERH, SLC3A2, GNAI2, XKR9, LACTB2, GPBP1L1, KCNK18, ZNF609, GLYATL3, NDUFB8, AKAP14, RBKS, SLC25A2, AQP6, TCF7L2, FAM131C, RHD, IL1RAPL2, ARAF, FRMPD3, RACGAP1, OR6A2, ADH6,
FKBP14, TCHH, MAGEA9, ANGPT1, CGGBP1, MEAF6, SPINT1, AMBRA1, CCDC50, ALOXE3, AMIGO1, RTL6, TLR4, PCOLCE, FEM1C, XKR8, GOT1L1, ZNF35, MTX3, THBS4, PPM1J, ARF6, MUC3B, CDHR4, USP21,
TENT2, GALP, PXMP2, ZNF23, VPS72, OR2T33, CHST4, NME4, FNDC7, HDAC6, RNF207, SDSL, ANO2, KLHL24, ACOT1, ANK1, AQP9, PISD, SPATA31F1, DHX40, ALDH5A1, EIF1AX, BAZ2B, RNASE6, GOLGA8S,
GOLGA8F, OR8D2, LHX9, MAK16, FAM50B, RIBC2, SMC1B, OR8G5, GJA1, PTPRU, PPFIA4, MSRA, NEMF, FBN2, FOXN3, TEX11, TNFAIP3, SOWAHA, CTAGE8, CRY2, DEFB115, MTMR3, MTR, RB1CC1, H2BC1,
H2AC1, CCDC185, PIMREG, SAMD9L, PLAC8, B3GNT3, LRRN1, SPRR4, HOXD8, VPS25, HMCN1, BDNF, OR14K1, AMY1B, TRIM49C, SRPX2, GLRX5, SACM1L, OR6C70, SHF, SPACA5, FKTN, PGBD2, ELMO1, HYLS1,
CETP, MITF, PPIL2, SNX12, SPAG6, OAZ3, CEP20, AP3S2, CT45A5, ZNF135, OR6J1, SIAH3, MPC1L, INTS8, OR5D3, SPATA31E1, MDFIC, VASP, KLRK1, SELENOT, OR8G1, LRIG2, TGIF2, OR52E8, OR52E6,
ANKS1A, TAF11, BCL2, TM4SF1, SBDS, OPRL1, PA2G4, CNTFR, NPS, CLTB, PRELP, OR5V1, SNIP1, IFNA6, MLPH, PPIAL4G, PPIAL4H, CRIPT, AMMECR1, GNG5B, CXCR6, HESX1, APPL1, ADAMTS13, TRIM45,
COPS8, SH2D4A, SLC27A6, OR51F2, RDH12, ATG13, FILIP1L, RBM3, ASB14, GJD4, NLN, PCDHA13, KNSTRN, TRDN, STT3B, ZNF148, ZNF608, ASCL4, GMNN, SDHAF3, PSMA5, BORCS5, LPXN, IFNA21, SUV39H1,
TSHZ1, COPS7A, KCNN4, CACNG3, ZNF284, CD164, VPS52, GNLY, RPS18, FAM90A15, FAM90A20, FAM90A5, FAM90A13, FAM90A14, CSDC2, NDUFAF5, FOLR2, CFHR3, USP17L1, ABCA9, PHC1, CALML6, BCHE, MS4A5, AHSP,
OR2M4, GAGE12B, MRPS10, LCE3B, EPN2, PCP4, ZC3H13, CACNG4, POTEA, CST5, SIGLEC7, DCAF13, PCDHGA9, HOXC10, GALK2, KRTAP13-4, DSPP, AIFM2, ATP6AP2, TLK1, C2CD2L, CENPL, OR52B4, DARS2, SLC5A12,
KLHL12, IFI16, BAALC, KLHDC8A, RABGAP1, OR6C3, ZNF26, SPINK7, PLAAT4, MS4A15, GLYR1, SLC43A3, OR51B2, MMP14, SRRM3, CPE, OR13C9, OSBPL6, MRPS35, SHCBP1, SPRR1A, BCO1, ZBTB33, S1PR1, TP53BP2,
THOC2, HMGN2, ADGRF5, KRT1, PCDHB10, RPL27, PRR23E, NUP107, EFHC1, ZNF488, NDUFC2-KCTD14, CNIH4, ICAM3, BRIP1, BRD9, TRIP13, GXYLT1, SNRNP40, SAGE1, BIRC2, EEF2K, CENPN, SMYD5, SOAT1, RIBC1,
OSGEP, UBN1, SFXN4, PRSS23, TMT1B, GSTA1, BCAT1, MOV10, ADIPOQ, PABPC5, SPRYD3, FAM47E-STBD1, CNTN2, DNASE1, SLX4, RBPJL, PNLIPRP3, SERPINA7, GDPD2, STRIP2, IFNE, TCEAL5, HIBADH, KRTAP21-3, ERMN,
RFTN2, EPHA8, PRRG2, RTF2, CAV1, IMPDH2, GDPGP1, SEPTIN2, SLC16A6, LAMP1, IMMT, COG8, PPT2, AMY1C, AMY1A, ZNF268, STK38L, CES5A, UGT2B11, GKAP1, NRIP2, LCE2D, TRAPPC13, SHLD3, AIFM1,
GALNT8, PCDHB14, CREBRF, PRKAG3, SLC35A5, HECA, INSC, PLAAT5, PDE10A, IL9, GALNT17, HCN3, TNIP1, XAGE5, LINC02560, DNPEP, RRP7A, ZNF770, ANKRD42, PDP2, RPS28, GORAB, KIFBP, LRGUK, OR6C68
